Organism: Homo sapiens
Source: miEAA, miRWalk GO mature

microRNAs (14):
hsa-miR-30a-5p, hsa-miR-615-3p, hsa-miR-1-3p, hsa-miR-7-5p, hsa-miR-192-5p, hsa-miR-124-3p, hsa-let-7e-5p, hsa-miR-34a-5p, hsa-miR-155-5p, hsa-miR-503-5p, hsa-miR-17-5p, hsa-miR-193b-3p, hsa-miR-215-5p, hsa-miR-133a-3p

microRNA set: GO0042589 zymogen granule membrane
